Organism: Homo sapiens
Source: miEAA, miRPathDB GO Biological process mature

microRNAs (4):
hsa-miR-29b-1-5p, hsa-miR-146a-5p, hsa-miR-21-5p, hsa-miR-503-3p

microRNA set: positive regulation of regulatory T cell differentiation
